positive regulation of pinocytosis
Rattus norvegicus, Gene Ontology annotations

Any process that activates, maintains or increases the rate of pinocytosis. Pinocytosis is the process in which cells take in liquid material from their external environment; literally 'cell drinking'. Liquid is enclosed in vesicles, formed by invagination of the plasma membrane. These vesicles then move into the cell and pass their contents to endosomes.

Identifier: GO:0048549
Synonyms: up regulation of pinocytosis; up-regulation of pinocytosis; upregulation of pinocytosis
Parent terms: is a positive regulation of endocytosis; is a regulation of pinocytosis
Regulates: positively regulates pinocytosis
Child terms with annotated genes: positive regulation of macropinocytosis (2)
Aspect: biological process
Evidence codes: IEA electronic annotation; ISO sequence orthology; ISS sequence or structural similarity

Genes annotated directly (6):
- Actn4 (actinin alpha 4): involved in, ISO
- Cln3 (CLN3 lysosomal/endosomal transmembrane protein, battenin): involved in, ISO
- Axl (Axl receptor tyrosine kinase): involved in, ISO
- Ankfy1 (ankyrin repeat and FYVE domain containing 1): involved in, IEA; ISO
- Ppt1 (palmitoyl-protein thioesterase 1): involved in, ISO; ISS PMID:8895569
- Cdc42 (cell division cycle 42): involved in, ISS; ISO

Further genes annotated to more specific terms (2):
Appl2 Appl1
